Set: sertoli cell tumor
Species: Homo sapiens
Database: Harmonizome dataset DISEASES Text-mining Gene-Disease Association Evidence Scores
Set type: disease
Association: gene-disease associations from automated text-mining of biomedical literature
Measurement: association by text-mining

Genes (38):
CALB2, INHA, NR5A1, PRKAR1A, MLANA, ENO2, SYP, WT1, HOXA4, AFP, KRT8, CD99, TSPY1, MAGEA4, F10, TSPY10, TSPY3, ALPG, ALPP, ALPL, CHGA, LDHC, CTNNB1, ACTN4, SRY,
GPER1, SULT2B1, AMH, NCAM1, AMACR, KRT7, HSD3B1, DICER1, CALD1, ESR1, SOX9, FOXO1, CA9
